Regulation of Neutrophil Chemotaxis (GO:0090022)
Homo sapiens, Enrichr library GO Biological Process 2026

Set type: genes annotated to a Gene Ontology biological process
Resource: http://www.geneontology.org/

Genes (27):
- TIRAP (TIR domain containing adaptor protein)
- JAM3 (junctional adhesion molecule 3)
- PERP (p53 apoptosis effector related to PMP22)
- THBS4 (thrombospondin 4)
- MPP1 (MAGUK p55 scaffold protein 1)
- DPP4 (dipeptidyl peptidase 4)
- C1QBP (complement C1q binding protein)
- TNFAIP6 (TNF alpha induced protein 6)
- MOSPD2 (motile sperm domain containing 2)
- C5AR2 (complement C5a receptor 2)
- DNM1L (dynamin 1L)
- CCL21 (C-C motif chemokine ligand 21)
- DAPK2 (death associated protein kinase 2)
- SLIT2 (slit guidance ligand 2)
- CCL19 (C-C motif chemokine ligand 19)
- RAC2 (Rac family small GTPase 2)
- XCL1 (X-C motif chemokine ligand 1)
- CAMK1D (calcium/calmodulin dependent protein kinase ID)
- CD74 (CD74 molecule)
- NCKAP1L (NCK associated protein 1 like)
- CCR7 (C-C motif chemokine receptor 7)
- CXCL8 (C-X-C motif chemokine ligand 8)
- MDK (midkine)
- BST1 (bone marrow stromal cell antigen 1)
- RIPOR2 (RHO family interacting cell polarization regulator 2)
- MCU (mitochondrial calcium uniporter)
- RAC1 (Rac family small GTPase 1)
